# NONHSAG006570

Organism: Homo sapiens
Source: miEAA, NPInter mature

microRNAs (2):
- hsa-miR-134-5p
- hsa-miR-3118
